Organism: Homo sapiens
Source: Harmonizome dataset Pathway Commons Protein-Protein Interactions
Set type: interacting protein
Association: protein-protein associations from low-throughput or high-throughput protein-protein interaction data
Measurement: association by data aggregation

Genes (499):
ABCF1, ABCF3, ACTB, ACTL6A, ACTR1A, ACTR2, ADNP, AFG2A, AHNAK, AKAP8, ANAPC1, ANAPC2, ANAPC7, ANLN, ANXA11, ANXA7, AP1B1, ARCN1, ARFIP1, ARGLU1, ARHGEF1, ARHGEF2, ARID1A, AURKB, BAZ1A,
BCAS2, BCLAF1, BID, BRD2, BRD4, BRD7, BRD8, BTAF1, BUB1, BUB1B, BUB3, BZW1, CAPG, CAPZA1, CARD10, CCNB1, CCT2, CCT3, CCT4, CCT5, CCT6A, CCT7, CCT8, CDC16, CDC20,
CDC23, CDC27, CDC5L, CDC73, CDK9, CDKN2AIP, CHD1L, CHD8, CHEK1, CHERP, CKAP5, CLASP1, CLINT1, CNOT1, CNOT10, CNOT12, CNOT3, COPA, COPB1, COPB2, COPG1, COPG2, COPS5, CPSF2, CPSF3,
CPSF7, CSE1L, CSTF3, CTNNA1, CTNND1, CUL1, CWC15, DCTN2, DDB1, DDX17, DDX19A, DDX19B, DDX39A, DDX39B, DDX3X, DDX41, DDX42, DDX47, DDX5, DDX6, DEPDC7, DIAPH1, DIDO1, DMAP1, DNAJA1,
DNM1L, DNM2, DOCK5, DOCK8, DRG1, DSP, DTYMK, DYNC1H1, DYNC1LI1, DYNC1LI2, ECT2, EDC4, EEF1A1, EFTUD2, EHD1, EHD4, EHMT1, EIF2B4, EIF2D, EIF2S3, EIF3B, EIF3G, EIF3I, EIF4A1, EIF4A2,
EIF4A3, EIF4G2, EIF5B, ELAVL1, ELF2, ELP1, ENAH, EPB41L3, EPPK1, EPS8L2, ERAL1, ERCC1, ERCC6L, ETF1, ETV6, EWSR1, EXOC2, EXOC4, EXOC5, EXOC7, EXOSC10, FAF1, FANCD2, FANCI, FASN,
FEN1, FERMT1, FHOD1, FUS, GAPDH, GATAD2A, GCN1, GEMIN4, GEMIN6, GMPS, GNAS, GNB3, GOLGB1, GPS2, GSDME, GTF2I, GTF3C2, GTF3C5, GTPBP1, GULP1, HAUS7, HBS1L, HDAC1, HDAC2, HDLBP,
HELLS, HIC2, HIP1R, HIRA, HLTF, HNRNPA2B1, HNRNPC, HNRNPF, HNRNPH1, HNRNPK, HNRNPM, HNRNPU, HSP90AA1, HSP90AB1, HSP90B1, HSPA12A, HSPA5, HSPA6, HSPA8, HSPB1, HSPD1, HUWE1, ILF2, INTS1, INTS3,
INTS6, INTS8, IPO5, IPO7, IPO9, IQGAP1, ITPK1, KANSL1, KDM1A, KHDRBS1, KIF11, KIF21A, KIF2C, KIF4A, KNL1, KPNA2, KPNB1, LAS1L, LENG9, LIMS1, LMNA, LMO7, LRRC1, LRRC40, LRWD1,
MACF1, MAD1L1, MAGEE2, MAP2K4, MAP2K7, MAP7, MARK2, MATR3, MDN1, MED12, MED12L, MED16, MED4, MELK, MPP2, MRE11, MSH2, MSH6, MTA2, MTA3, MTREX, MVP, MYBBP1A, MYH9, MYO15B,
NACC1, NAT10, NBN, NCAPD2, NCAPH, NCOR1, NDC80, NELFB, NF1, NFKB2, NIBAN2, NIPBL, NONO, NPM1, NRG1, NSF, NSUN5, NUDC, NUDT21, NUF2, NUP107, NUP155, NUP93, ORC2, ORC3,
OXSR1, PAK4, PARP1, PARVA, PARVB, PCBP1, PCBP2, PCNT, PDLIM7, PELO, PFKM, PFKP, PHGDH, PICALM, PKN2, PLEC, PLK1, PLRG1, PNN, POLD1, POLR1C, POLR3D, POLR3E, PPFIA1, PPM1D,
PPP1CA, PPP2R1A, PRCC, PRKDC, PRP4K, PRPF19, PRPF3, PRPF6, PRPF8, PSMC1, PSMC2, PSMC3, PSMC4, PSMC5, PSMC6, PSMD1, PSMD11, PSMD12, PSMD13, PSMD2, PSMD3, PSTPIP2, PTBP1, PTBP2, PTBP3,
PUM1, RACGAP1, RAD18, RAD50, RALY, RANBP2, RANGAP1, RAVER1, RBBP4, RBBP5, RBBP7, RBM17, RBM39, RBM4, RBM45, RBM7, RBMX, RCOR1, RFC2, RFC3, RFC4, RFC5, RFX1, RFX5, RIF1,
RNF130, RNF17, ROCK2, RPL13, RPL22, RPL24, RPL31, RPLP0, RPS13, RPS6KA4, RPS6KB2, RTCB, RUVBL1, RUVBL2, RXRB, SART1, SCAF8, SCRIB, SCYL2, SEC23A, SEC24C, SEH1L, SENP3, SEPTIN9, SETX,
SF3A1, SF3A2, SF3A3, SF3B1, SF3B2, SF3B3, SFI1, SFPQ, SHC1, SHROOM3, SIN3A, SMARCA5, SMARCAD1, SMARCB1, SMARCC1, SMARCC2, SMARCD1, SMARCE1, SMC1A, SMC2, SMC3, SMC4, SMCHD1, SMN2, SNAPC4,
SNRNP200, SNRNP40, SNRNP70, SNRPA, SNRPA1, SNRPD1, SNRPD3, SNRPE, SNW1, SNX12, SNX2, SPEN, SPTAN1, SPTBN1, SREK1, SRP54, SRP68, SRP72, SRRM1, SRSF1, SRSF4, SRSF7, SSUH2, STAB1, STAG2,
STAT3, STK24, SUGT1, SUMO1, SUPT16H, SYMPK, TAF15, TAF5L, TANC2, TARDBP, TBL1XR1, TCP1, THAP1, THRAP3, TIAL1, TLN1, TLN2, TMOD3, TMPO, TNFAIP2, TNPO1, TPR, TPX2, TRAP1, TRIM21,
TRIM28, TRIP13, TRMT1L, TRRAP, TRUB1, TSG101, TUBA1C, TUBA4A, TUBB, TUBB4B, TUBG1, TUBGCP2, TUBGCP3, TUBGCP4, TWF1, U2AF1, U2AF2, U2SURP, UBA5, UBE2M, UBE2N, UBE2S, UBL4A, UBN1, UCHL5,
UMPS, UNC45A, UPF1, UPF2, USO1, USP10, USP24, USP39, VIM, VPS33A, VPS33B, VPS36, VPS51, WDR18, WDR33, WRNIP1, XPO5, XRN2, YEATS4, YLPM1, YWHAE, ZBTB7C, ZC3HC1, ZNF638

Set: C7orf13
chromosome 7 open reading frame 13.  (NCBI Entrez Gene Database, 129790)
Link: http://www.ncbi.nlm.nih.gov/gene/129790
